# B-cells GL7 negative KLH

Organism: Mus musculus
Source: Enrichr library Mouse Gene Atlas
Set type: genes expressed above or below average in a tissue or tissue sample
Resource: http://biogps.org/downloads/

Genes (212):
1110059E24Rik, 1700093C20Rik, 2310007J06Rik, 2310047N11Rik, 2310057M21Rik, 2610021J01Rik, 2810455B08Rik, 2900064B18Rik, 3110054G05Rik, 4833419E13Rik, 4930524B17Rik, 4933402E15Rik, 4933408K01Rik, 4933426B08Rik, 4933436I20Rik, 5730415C11Rik, 5730493B19Rik, 5830433D23Rik, 5830485P09Rik, 5830487K18Rik, 8030498B09Rik, 9030404E10Rik, 9230111E07Rik, 9430024F10Rik, 9530068E07Rik,
A130009E19Rik, A530030E21Rik, A630052C17Rik, A930036A04Rik, AA408296, AA409749, Abhd17a, Aff4, Afg2a, Ahctf1, Ahsa1, AI662245, AI854703, Akap10, Akap13, Ap5z1, Appbp2, Arhgap26, Asb3, Atg4d, Atl3, AU014972, AY512938, B230307C23Rik, B4galnt1,
B930053N05Rik, Babam2, BC032203, Becn1, Bin1, Boll, Bpifb9b, Btf3, C77681, C79741, C81600, Camk2d, Casp14, Cct3, Chd8, Cklf, Cox17, Cox7c, Cox8a, Cpne3, Crem, Crk, Cryga, Czib, D18Ertd169e,
D6Mit97, D7Ertd495e, D7Ertd59e, Dctn4, Depdc5, Deptor, Dgkd, Dpm3, E130112B07Rik, Edaradd, Eml4, Entpd5, Epcam, Etf1, Fam117b, Fchsd1, Fchsd2, Fev, Fibp, Fkbp15, Fpr-rs4, Ggct, Gid4, Gigyf2, GM5085,
Gm9856, Gm9885, Gpr107, H2-Ob, Hdac11, Hddc3, Hira, Il16, Il5ra, Ing1, Ip6k1, Kat14, Kbtbd13, Kcng1, Kctd2, Khdc4, Khnyn, Klhl28, Kmt5b, Lasp1, LOC100038759, LOC100502931, LOC100504106, Lpcat1, Lrch3,
Lta4h, Mapk11, Mapk6, Med13, Mrpl11, Mrpl52, Mterf3, Mtor, Ndufb4, Nek8, Nemf, Nfatc1, Sf1, Nsf, Nup160, Oprm1, Or8b12i, Otulin, Pank2, Pick1, Piwil4, Plekha2, Ppp4r1l-ps, Prp2, Prrx1,
Psma1, Psma6, Qars1, R3hdm4, Ralgps2, Ranbp2, Rassf2, Rbm12b2, Rpl35, Rpp30, Rps15a-ps6, Rsrp1, Scfd2, Septin6, Slc4a8, Smu1, Spef2, Srms, Srr, Ssbp1, Stam, Stk32b, Strada, Stx8, Supt4a,
Tm9sf1, Tmem242, Tmem60, Tmsb10, Tnrc6a, Top1, Traf5, Traip, Ube2w, Ube2z, Ubfd1, Uqcrq, Usf1, Usf3, Utp11, Vav2, Wbp11, Yju2, Zbed5-ps, Zbtb37, Zeb1, Zfp182, Zfp36l2, Zfp455, Zfp58,
Zfp619, Zfp652, Zfp712, Zfp78, Zfp81, Zfp82, Zfp870, Zfp873, Zfp944, Zkscan1, Zxda, Zxdc
